# increased transposable element-derived small RNA level

Organism: Schizosaccharomyces pombe
Source: PomBase single-locus phenotype annotations

A cell phenotype observed in the vegetative growth phase of the life cycle in which the amount of small RNA (such as siRNA) derived from transposable element transcripts measured in a cell is greater than normal.

Genes whose perturbation gives this phenotype (11):
- hip3 (histone chaperone Hip3): hip3delta (deletion, transcript expression level) PMID:20976105
- cay1 (cactin): cay1delta (deletion, transcript expression level) PMID:25398909
- hip1 (histone chaperone Hip1): hip1delta (deletion, transcript expression level) PMID:20976105; hip1delta (deletion, quantitative PCR) PMID:30155942
- hip4 (histone H3.3-H4 chaperone, HIR complex subunit Hip4): hip4delta (deletion, transcript expression level) PMID:20976105
- cbp1 (ARS-binding protein Cbp1): cbp1delta (deletion, quantitative PCR) PMID:30155942
- xap5 (splicing factor, xap-5-like protein): xap5delta (deletion, transcript expression level) PMID:24957674
- mug165 (protein mug165): mug165delta (deletion, transcript expression level) PMID:25002536
- pht1 (histone H2A.Z-like protein Pht1): pht1delta (deletion, transcript expression level) PMID:24957674
- nts1 (protein Nts1): nts1delta (deletion, transcript expression level) PMID:25002536
- slm9 (histone H3.3-H4 chaperone, HIR complex WD repeat subunit Hip2): slm9delta (deletion, transcript expression level) PMID:20976105
- rrp6 (exosome 3'-5' exoribonuclease subunit Rrp6): rrp6delta (deletion, transcript expression level) PMID:24095277

Identifier: FYPO:0003105
Synonyms: increased transposable element-derived small RNA level during vegetative growth; increased transposable element-derived small transcript level; increased transposon-derived small RNA level
Parent terms: is a increased repeat element RNA level
